Organism: Mus musculus
Source: MSigDB 2026.2.Mm, Mammalian Phenotype Ontology

Members (31):
- Cyp19a1 (cytochrome P450, family 19, subfamily a, polypeptide 1)
- Ghr (growth hormone receptor)
- Esr1 (estrogen receptor 1 (alpha))
- Cftr (CF transmembrane conductance regulator)
- Vdr (vitamin D (1,25-dihydroxyvitamin D3) receptor)
- Vgf (VGF nerve growth factor inducible)
- Whrn (whirlin)
- Hsd17b1 (hydroxysteroid (17-beta) dehydrogenase 1)
- Kiss1r (KISS1 receptor)
- Bmal1 (basic helix-loop-helix ARNT like 1)
- Tacr3 (tachykinin receptor 3)
- Ube3a (ubiquitin protein ligase E3A)
- Inha (inhibin alpha)
- Phb2 (prohibitin 2)
- Aqp4 (aquaporin 4)
- Nsmf (NMDA receptor synaptonuclear signaling and neuronal migration factor)
- Egr1 (early growth response 1)
- Chst10 (carbohydrate sulfotransferase 10)
- Cbs (cystathionine beta-synthase)
- Kdm5b (lysine demethylase 5B)
- Lepr (leptin receptor)
- Epha1 (Eph receptor A1)
- Errfi1 (ERBB receptor feedback inhibitor 1)
- Mark2 (MAP/microtubule affinity regulating kinase 2)
- Fshr (follicle stimulating hormone receptor)
- Timp1 (tissue inhibitor of metalloproteinase 1)
- Mir505 (microRNA 505)
- Chst8 (carbohydrate sulfotransferase 8)
- Nr5a2 (nuclear receptor subfamily 5, group A, member 2)
- Gata4 (GATA binding protein 4)
- Lhx3 (LIM homeobox protein 3)

Set: MP_ABNORMAL_UTERUS_WEIGHT
anomaly in the weight of the female organ of gestation
Exact source: MP:0004903
